GO term: G protein-coupled receptor signaling pathway
Species: Sus scrofa
Database: Gene Ontology annotations
Description: The series of molecular signals initiated by a ligand binding to its receptor, in which the activated receptor promotes the exchange of GDP for GTP on the alpha-subunit of an associated heterotrimeric G-protein complex. The GTP-bound activated alpha-G-protein then dissociates from the beta- and gamma-subunits to further transmit the signal within the cell. The pathway begins with receptor-ligand interaction, and ends with regulation of a downstream cellular process. The pathway can start from the plasma membrane, Golgi or nuclear membrane.
Identifier: GO:0007186
Synonyms: G protein coupled receptor protein signaling pathway; G protein coupled receptor protein signalling pathway; G-protein coupled receptor protein signal transduction; G-protein coupled receptor protein signaling pathway; G-protein coupled receptor signalling pathway; G-protein-coupled receptor protein signalling pathway
Parent terms: is a signal transduction
Child terms with annotated genes: sphingosine-1-phosphate receptor signaling pathway (14); G protein-coupled receptor signaling pathway, coupled to cyclic nucleotide second messenger (24); adenylate cyclase-modulating G protein-coupled receptor signaling pathway (200); phospholipase C-activating G protein-coupled receptor signaling pathway (84); G protein-coupled dopamine receptor signaling pathway (14); G protein-coupled acetylcholine receptor signaling pathway (11); G protein-coupled glutamate receptor signaling pathway (14); tachykinin receptor signaling pathway (8); neuropeptide signaling pathway (82); G protein-coupled opsin signaling pathway (2); bombesin receptor signaling pathway (2); G protein-coupled purinergic receptor signaling pathway (6); G protein-coupled opioid receptor signaling pathway (7); angiotensin-activated signaling pathway (9); somatostatin receptor signaling pathway (5); cannabinoid signaling pathway (4); complement component C5a signaling pathway (2); cholecystokinin signaling pathway (2); gastric inhibitory peptide signaling pathway (2); thromboxane A2 signaling pathway (1); thyroid-stimulating hormone signaling pathway (1); follicle-stimulating hormone signaling pathway (2); luteinizing hormone signaling pathway (2); apelin receptor signaling pathway (3); leukotriene signaling pathway (5); chemokine-mediated signaling pathway (56); thrombin-activated receptor signaling pathway (9); adrenergic receptor signaling pathway (22); endothelin receptor signaling pathway (8); G protein-coupled receptor signaling pathway involved in heart process (1); calcitonin family receptor signaling pathway (11); G protein-coupled serotonin receptor signaling pathway (18); Rho-activating G protein-coupled receptor signaling pathway (6)
Aspect: biological process
Evidence codes: IBA biological aspect of ancestor; IDA direct assay; IEA electronic annotation; IMP mutant phenotype; ISS sequence or structural similarity

Genes annotated directly (9):
- GPR15LG (G protein-coupled receptor 15 ligand): involved in, ISS; IEA
- CCL5 (C-C motif chemokine ligand 5): involved in, ISS
- GPER1 (G protein-coupled estrogen receptor 1): involved in, IMP PMID:23840305; IEA; IBA
- RHO (rhodopsin): involved in, IEA; ISS; IBA
- CGA (glycoprotein hormones, alpha polypeptide): involved in, ISS; IBA
- PIK3R5 (phosphoinositide-3-kinase regulatory subunit 5): involved in, IDA PMID:12507995; IBA
- FSHB (follicle stimulating hormone subunit beta): involved in, ISS; IEA
- CARTPT (CART prepropeptide): involved in, IEA; IBA; ISS
- GHSR (growth hormone secretagogue receptor): involved in, IDA PMID:8688086; IEA; IBA; ISS

Genes annotated directly: involved in, IEA (1683):
A0A5G2RCY7, LOC100525650, LOC100515647, LOC110255299, A0A287A9P6, LOC100513718, F1SLL7, A0A8W4FNC8, A0A5G2RA33, LOC100736637, A0A287BDN8, OR5C1, ADGRF1, NPBWR1, SSTR5, LOC110258722, S1PR4, LOC102166816, A0A5G2RFG8, LOC100626271, LOC100521089, A0A8W4FR54, LOC110260313, A0A8W4FCA4, A0A8W4F978,
LOC100520442, LOC106509673, A0A8W4FJE4, S1PR2, LOC100524234, A0A8W4FJJ6, LOC100152496, A0A4X1TJD4, LOC100523534, LOC110259866, A0A286ZZ35, A0A287AWY1, LOC100523422, HTR1F, LOC100512766, A0A5G2QLJ7, OR6K6, LOC100622380, CHRM3, LOC100522627, LOC100518792, LOC100514452, RGS6, A0A5G2R224, A0A287BA53,
LOC110259744, A0A5G2QZD2, LPAR5, ACKR4, LOC110258180, LOC100513969, ADGRB2, A0A8W4FJP1, LOC100156300, OR51L1, LOC110259747, OR9A1P, LOC110256349, A0A5G2R2G2, LOC100156339, LOC100158165, LOC110258386, HTR1B, A0A8W4FJ98, LOC110258244, A0A8W4FGW5, A0A287AXI3, A0A287B4T4, A0A8W4FCI8, LOC110258575,
CELSR1, OR13G1, A0A8W4FME6, LOC110258935, A0A287AS82, LOC110259598, A0A8W4F8D4, LOC100523835, LOC100511440, RXFP2, GPR161, LOC100623999, LOC100155561, LOC100518500, LOC110258216, F1S7F5, LOC110260842, CCR5, LOC110258996, C3AR1, LOC100158163, A0A287B1H3, TM2D2, LOC100155553, CXCR5,
LOC100620717, OR10D3, LOC100516735, LOC100525165, OR2G2, A0A287BBI4, MC4R, A0A8W4FB68, LOC100153711, LOC100738816, HTR2C, LOC110260594, LOC100519092, A0A287APU5, LOC110257987, LOC100736692, LOC100158167, A0A8D0ZJY1, LOC110258500, LOC100154902, LOC106504857, A0A8W4F8R4, LOC110256353, TAS2R40, LOC110259621,
LOC110258918, OR51G2, LOC110259447, LOC100157439, OR13C4, OR10J4, A0A287ACN3, OR10V1, LOC100521825, LOC100622682, LOC110259195, LOC110259580, OR4E2, RXFP3, A0A287A433, A0A287AUC4, LOC100525239, LOC110258609, LOC100156296, MC3R, OR10AH1, LOC100626564, LOC110259272, A0A8W4F873, LOC110258291,
F1S950, LOC100525729, OR3A1, A0A8W4FIA3, LOC110259010, LOC100513311, LOC100156119, A0A8W4FKD4, A0A286ZV69, ACKR2, LOC110258997, OR51S1, OR10D1, LOC100514973, I3LAA8, LOC100522242, A0A5G2QCZ6, LOC110259079, A0A8W4FKX7, A0A8W4FI16, NTSR1, F1RMS1, LOC110259757, LOC110260592, LOC100511184,
OR51A7, LOC110255251, A0A8W4FEQ0, A0A8W4FHK9, LOC100621657, LOC100623804, OR2Z1, LOC100154900, A0A8D0J005, OR51C1, GALR1, A0A287BC29, LOC100154169, A0A287A6S4, LOC100517451, LOC100737983, LOC106507330, OR1K1, LOC100623704, GLP2R, LOC110258155, LOC100152003, A0A8W4FCB1, A0A8W4FJS6, LOC110258960,
LOC100519378, LOC110259017, LOC110257045, LOC100737921, ADGRE4, LOC110258056, A0A8W4FJM5, LOC110258867, LOC100623462, LOC110258054, LOC100515554, LOC110262259, C5AR1, LOC100627234, F1RNR1, LOC100157953, LOC100521802, GNAO1, LOC106506441, LOC100520607, A0A287ASE5, ACKR3, A0A8W4FA78, A0A5G2R9T6, LOC110258235,
LOC100738387, LOC110258100, A0A5G2R3S4, LOC100512761, LOC100623293, OR4K2, A0A287AD94, LOC100514822, LOC100523591, A0A287BE55, LOC100522746, CELSR2, FFAR2, LOC100520315, LOC100623013, GPR61, A0A287BSE5, OR51G1, LOC100525053, LOC110256355, GNAT1, LOC100156511, GPR3, A0A8W4FN47, LOC110258515,
LOC100623139, OR10J3, F1RJ96, LOC100738769, LOC110256239, A0A8W4FJU9, LOC100737025, LOC100154185, LOC100524855, A0A8W4FCL7, GPR179, TAS2R16, LOC110259743, GHRHR, LOC110255197, GPRC5A, LOC110258959, A0A8D0QSD6, GNAZ, LOC100517545, LOC100626599, HRH1, LOC100512715, I3LDA6, LOC110259618,
LOC100518077, LOC100517422, LOC110259042, LOC106508080, A0A5G2QDL6, LOC100514318, F2, LOC110258153, A0A287BTJ9, LOC110259082, GNAT2, LOC100515649, A0A8W4FBP6, OR51E1, INS, A0A287AA05, A0A287A6M4, LOC100155405, A0A8W4FM50, LOC110256446, MC5R, LOC110259748, RGS7, LOC100625635, A0A8W4FMR6,
LOC110259751, LOC100152920, LOC110259578, LOC100622750, LOC100516070, HTR1D, A0A286ZTG4, LOC100513523, OR10Z1, OR2M4, LOC110258483, LOC100521773, LOC100623714, A0A287B1N5, P2RY6, A0A287A1J4, LOC100516783, LOC110256238, GIPR, A0A287BH94, LOC100517462, OR8S1, A0A8W4FPP1, LOC100520951, ADCYAP1R1,
OPRL1, LOC100523890, F1S7L1, LOC100521433, LOC110259116, ADGRA1, LOC110259676, LOC100739708, A0A8W4F9G5, LOC110259005, LOC102167894, LOC110259557, GPR83, OR13C3, LOC110258736, CAV2, A0A8W4F9L1, LOC100512943, LOC100524156, LOC100155959, A0A8W4FHR2, LOC100621954, OR51B5, LOC100513086, LOC100154979,
CCL25, LOC110258724, LOC100515345, LPAR3, LOC110258891, ADRA2A, OR2G3, LOC100517394, LOC100513421, OR6X1, LOC100739563, LOC110258794, OR51E2, LOC110258295, A0A5G2QU17, A0A287B605, F1SQ96, LOC102165549, LOC110258232, LOC100737179, LOC100518653, A0A8W4FB32, GRPR, A0A8W4FBC5, LOC110255196,
LOC110259608, LOC100153494, OR10A7, A0A8W4FK54, LOC100516963, LOC100621852, LOC110256289, A0A8W4FD72, LOC100523228, GCGR, LOC100511363, A0A8W4FLP8, LOC100627167, OR11H6, LOC110258978, LOC100514097, LOC110258425, LOC100512706, A0A287A7K6, LOC100152666, LOC110258113, LOC100515562, LOC100153406, A0A5G2QL22, LOC110259271,
LOC100737744, A0A8W4F8Q8, LOC100518479, A0A8W4FIJ5, VIPR1, F1RHN9, LOC100513390, LOC100622090, LOC100513612, LOC100516417, AGT, LOC110258254, LOC100517754, OR13A1, LOC102162678, LOC100621264, CX3CR1, LOC100152710, CCRL2, CCR1, LOC100626190, LOC110260849, F1RPI1, HTR1E, TSHR,
LOC110259008, ADGRV1, OR51M1, LOC110259200, LOC100522543, RGS9, LOC110258252, LOC100519710, LOC110258551, A0A287AN64, LOC100524011, LOC100526152, LOC100523948, LOC100155213, A0A8W4FE23, LOC100626697, LOC100512466, DRD1, LOC110259749, OR6A2, LOC100518060, LOC110257984, GRM5, LOC110258223, XCR1,
A0A8W4F9D7, OR3A2, A0A5G2R6Y6, GPR119, LOC100154723, LOC110260844, A0A8W4FBM3, A0A8W4FJ29, GPR6, LOC110259000, LOC100516178, LOC100525147, LOC100524066, FFAR2-L, LOC100623107, LOC100516575, A0A8W4FFR1, LOC110258123, HTR2A, LOC100156664, LOC110258631, A0A286ZYK7, A0A286ZJX4, A0A5G2QRR3, LOC100516243,
CELSR3, LOC100516591, A0A287BI54, LOC100155512, LOC100627384, LOC100522923, GPR37, KISS1R, A0A8W4FFW6, LOC110259192, LOC100514232, A0A287BSW9, A0A5G2R1D2, LOC100622735, LOC106504191, GPRC5C, F1RHS9, GPR68, A0A4X1TCW8, LOC100524030, GRM1, CALCRL, LOC110259175, LOC110258961, A0A287AL06,
LOC110258114, LOC100521430, LOC110259446, OR56B1, GPR173, LOC146405255, CALCR, LOC110259614, LOC110258262, LOC100523946, LOC110258737, LOC100524490, OR7D2, A0A286ZQ30, A0A8W4F6G0, LOC110258277, OR51Q1, LOC110256244, LOC110258741, A0A287BI91, LOC110260682, A0A8W4FCM9, LOC110258167, LOC100155311, OR10A3R,
F2RL2, A0A287AYL3, A0A8W4F664, I3LFG9, GNAQ, LOC100514092, F1RTF9, A0A8W4F9N2, LOC100622127, LOC110258181, LOC110258271, F1RMQ9, LOC100513817, LOC110258753, PTHLH, A0A8W4FE11, ADRA2C, LOC100156225, LOC110260676, A0A8W4FM52, A0A8W4FEH0, LOC100154118, A0A8W4FC77, LOC100153732, PRLHR,
A0A8W4F8B5, A0A8W4FF15, A0A5G2RL63, F1RMK1, LOC100152311, A0A287BIT0, LOC100524494, A0A287AB46, LOC100514941, ADRA1D, LOC100626063, A0A8W4FHC0, LOC100154537, F1RTF7, A0A8W4FG02, A0A287ADM5, GPR37L1, RGS16, LOC110258900, LOC100155397, LOC110256445, A0A8W4FCP4, SLC39A9, OR10G6, A0A8W4FAJ0,
TRHR, LOC110258870, GPR25, F1RHR2, LOC100525684, HCRTR1, TM2D3, LOC100523664, LOC106509256, A0A287A2Y2, A0A8W4FBT3, LOC110255904, LOC100520237, A0A5G2QW81, LOC100517905, A0A287BKM0, RXFP4, GPR160, LOC110259117, F1RIL2, LOC100524388, A0A5G2QLM1, OR52K2, PTGIR, LOC110258231,
A0A287BPS9, LOC100524142, A0A8W4F8N2, OR10AA1E, LOC100156611, A0A8W4FNZ7, LOC110259633, LOC110259634, A0A5G2R008, LOC100513517, OR4E1, LOC110259595, A0A286ZTY7, A0A5G2QEC2, LOC100620552, A0A8W4FN45, HCAR1, A0A287A3G3, LOC110258240, LOC100525329, LOC110259073, A0A8W4FE26, GPR65, K7GPC3, LOC110256444,
LOC100624131, A0A287AF61, F1RXJ3, LOC100518434, A0A287A9T1, LOC100625390, LOC100155398, LOC106507488, OPN1LW, LOC100621272, LHCGR, LOC100515706, A0A8W4FFD4, RGS1, A0A8D1EEQ4, A0A5G2QJT4, A0A5G2Q6Z5, A0A8W4FIB9, LOC110259124, F1RPI2, F1RHP0, A0A287BNC3, TAS2R9, LOC100622893, LOC100526175,
A0A8W4FCP1, A0A287A8E2, LOC110258241, A0A8W4FQA0, A0A5G2QRZ0, I3LC12, LOC110259623, LOC100620490, GNA13, A0A8W4FGI6, ADGRF5, LOC106507313, LOC110256081, LOC110257072, LGR4, TAS1R3, TAS2R39, A0A5G2QV13, LOC100621039, GALR2, A0A287BRX3, A0A286ZL50, A0A8W4F730, A0A287AX26, GNAL,
LPAR2, LOC100520481, LOC100524864, OR51V1, LOC110259611, LOC102165457, LOC100739528, A0A8W4FP57, LOC100525618, GPR39, LOC110258043, A0A286ZXL1, LOC110259714, GPR27, LOC100620839, A0A5G2QUC5, A0A5G2QQ25, LOC100523887, LOC102163216, A0A5G2R9P1, LOC100524879, LOC100518356, LOC100524604, LOC100737106, A0A287B7L1,
LOC110258112, A0A5G2QB27, A0A8W4FKU8, LOC110256082, GPRC6A, F1RIL3, LOC110255252, LOC110255239, OR6S1, LOC100738322, HTR1A, A0A5G2QCI1, A0A8W4FK53, LOC100738683, LOC110260680, LOC100518380, GPR153, OR2T6, F1S7E9, LOC110258994, LOC110259026, LOC110256972, LOC110259627, LOC110260846, LOC100155088,
F1S7G1, LOC110258878, OPN4, A0A8W4F8C9, TAS2R4, HRH2, LOC110258730, LOC110259035, LOC100626191, NPBWR2, NPY5R, ADRB1, A0A5G2QRC5, LOC100523717, A0A287A0Y9, A0A8W4FN72, LOC100155689, DRD5, LOC100154120, A0A8W4FP12, LOC100523356, LOC100627086, A0A8W4F852, KCTD12, A0A8W4FHF4,
LOC110258644, LOC100523289, AGTR1, A0A8W4FQR9, LOC110258685, A0A5G2QSX8, LOC110258185, LOC102167475, LOC100520723, A0A287AJK5, LOC100153366, LOC100517239, LOC110258869, LOC100623819, LOC110258269, CHRM2, LOC100513947, LOC100511247, LOC100738814, A0A287BEG3, LOC100517094, LOC100737467, LOC100153719, LOC110258558, A0A287AUD7,
LOC100524975, A0A8W4FPW2, LOC100152475, I3LQF2, LOC110255200, A0A5G2REI5, LOC100736663, LOC110258297, LOC100520823, A0A287AQ62, A0A8W4FBW5, LOC110258301, TACR1, GPR176, A0A287BLL3, MCHR1, LOC110259626, LOC100521949, LOC100514275, OR2C1, A0A5G2RAS4, LOC100152570, A0A8W4F7I7, LOC100151922, ADRA1A,
A0A8W4F6X6, F1RNA1, F1RHT6, LOC100512210, LOC100525859, LOC100524015, GABRB1, A0A287A6W1, LOC110259022, A0A287B934, A0A8W4FN61, LOC110259063, A0A287AZW5, LOC110260678, A0A5G2R3U8, LOC100521984, LOC100523079, A0A8W4FGB4, OR2V1, OR10J5, LOC100624683, LOC110261298, A0A286ZQG1, LOC100523426, A0A8W4FGG5,
LOC100523839, ADGRL3, LOC110258243, HTR7, LOC110259596, LOC110258743, LOC110258058, A0A8W4FMH4, LOC100153496, KCTD16, LOC110256356, LOC100738217, A0A287A6R8, OR10T2, A0A8W4FES2, LOC110259555, TACR2, LOC110256969, A0A287B678, LOC110258643, LOC110259716, A0A5G2RA86, LOC110259762, OR51F2, LOC100157581,
A0A8W4FJH7, F1SAC9, A0A287ASC4, LOC100516817, A0A286ZQK3, LOC100512519, LOC110258932, A0A287BHZ4, LOC100156512, A0A287B7I1, OR13H1, OR56A1, GRM3, A0A8W4FIN0, LOC100622582, A0A5G2R6C2, R1C1, A0A8W4FFX2, A0A0G3VP86, A0A8W4FCS3, OLF42-3, LOC100157815, LOC100518850, LOC100511243, LOC110258555,
F1S930, LOC110258451, A0A287A5M4, LOC100525471, LOC100518655, GPR180, LOC100513800, OR51F1, LOC100515469, A0A8W4FEG9, A0A287BRR3, NPY2R, LOC100153261, LOC100517331, A0A8W4FMV0, EDN1, A0A287AH48, LOC110261364, A0A8W4FLI7, A0A5G2QVA1, LOC100621857, GRM7, GNG12, LOC100513907, LOC110259050,
A0A8W4FLL1, LOC110258234, TAS2R41, ADORA2B, OR13C8, A0A5G2QMS7, LOC100517900, ADGRF4, LOC100524365, A0A287BRB3, A0A8W4FKA2, A0A5G2RCR7, A0A8W4FND0, LOC110259556, LOC110258632, A0A8W4FK94, A0A5G2R729, LOC110259644, LOC100737069, LOC100514797, LOC110259721, GNAT3, LOC100157159, A0A5G2R1Z1, LOC110259718,
OR2K2, A0A8W4FPN8, LOC110260574, LOC110258581, CRHR1, A0A287AA36, LOC100523805, A0A287B713, LOC100518203, A0A287AVA2, A0A8W4FID3, A0A8W4FD95, LOC110258896, LOC110256976, LOC100511681, LOC110258725, OR12D3, LOC110259095, LOC100521715, LOC110256301, LOC110258864, A0A287AGP7, A0A8W4F908, LOC110257179, A0A8W4FIE0,
A0A5G2R918, I3LHU0, LOC100736710, A0A8W4FJT7, A0A286ZR97, LOC110260850, A0A8D1III2, A0A8W4FHD3, NTSR2, LOC100521066, S1PR1, LOC100625810, A0A8W4FJS0, NPSR1, GPBAR1, A0A5G2QFL3, LOC100520543, A0A286ZR33, A0A8W4F6G1, A0A287AMQ5, LOC100620277, GNG2, LOC100524192, LOC100523829, LOC100523117,
A0A8W4FHM2, LOC100152670, LOC106507272, A0A8D0PS95, A0A8W4FPH2, A0A287AYT5, A0A8W4FMP2, LOC100623744, A0A287BG96, F1SSN1, LOC110258717, A0A286ZJM3, LOC100512156, A0A8W4FJU3, OR2D2, A0A8W4FM41, A0A287BDN9, LGR5, OR2S2, A0A287ASI6, LOC100525529, LOC100520313, PTGER2, LOC100156955, F1SDB9,
A0A8W4FFS3, A0A5G2QWB9, A0A8D0MHF4, A0A5G2Q995, CCR10, F1RLX1, LOC110258236, PTGER1, I3L8A5, I3LB98, A0A8W4FH19, OR5K4, A0A8W4FAY5, HTR4, A0A287AY67, LOC100157267, OR6Y1, A0A287BDS5, CCR3, LOC100157239, LOC100526160, LOC110258511, LOC100519758, LOC100155520, GNAI3,
LOC100154757, LOC100522147, OR4D5, LOC110258221, LOC110258574, LOC100511675, LOC396790, CXCR3, LOC110259636, A0A287AWD0, A0A8W4FIX3, LOC110259616, GABBR1, ADRB3, LOC110259048, LOC102166003, GNAS, LOC100620421, ADORA2A, GPRC5B, LOC100156762, A0A8W4FBL7, LOC100511804, GALR3, LOC100524094,
A0A287AMR7, LOC100517469, A0A286ZK60, TMIGD3, A0A287A6K6, LOC100512033, MTNR1A, LOC110258929, A0A287B1X0, LOC100516252, A0A8W4FH61, A0A287AMB6, A0A286ZXG0, OR6P1, LOC110258872, LOC100522184, GNAI2, A0A287BNL4, A0A8W4FF58, LOC100515602, A0A8W4FD42, MC1R, A0A8W4F7P8, GLP1R, GPR157,
GNA15, LOC110259736, A0A287BPT6, GRM4, HTR2B, CRHR2, VIPR2, I3LU19, LOC106508617, PTH, LOC100518442, LOC102164683, LOC110260677, F1RJ99, LOC100739672, OR1D5, GPR85, LOC110259120, F1RHQ5, GNA11, LOC100154724, LOC110259068, LOC110259613, LOC110256319, GPR33,
LOC100514252, OR7G2, LOC100157349, A0A8W4F8W3, MCHR2, LOC100522178, DRD3, A0A8W4FB94, GPR146, NLRP6, LOC110258759, LOC100521562, LOC100520547, CHRM5, LOC110256971, LOC110261379, OR11H7, LOC100513271, LOC100512650, CCR4, A0A287AUP5, LOC110259081, LOC110259472, LOC110258877, A0A5G2QR64,
LOC110258772, EDNRB, A0A287B3L2, LOC100157751, A0A8W4FHK1, LOC100521068, A0A286ZTP2, A0A5G2QVR4, LOC100623897, LOC100511858, LOC100515529, EDNRA, LOC100157018, OR4K17, OR10G3, NPY1R, F1SA33, SCTR, TAS2R10, A0A287ACC0, LOC100522664, LOC100524789, GRM2, OR4D6, OR51I1,
LOC100156974, LOC110258146, A0A287ACS9, OR4D1, LOC110257099, A0A8W4FB99, LOC110258976, LOC110259610, LOC100624276, LOC110258131, F1RHR1, LOC110255244, LOC110258557, CHRM1, GPR162, A0A8W4FGB8, A0A5G2RCC1, LOC100155752, LOC100627324, CCR2, LOC100621552, A0A8D0PTM3, A0A8W4F9S3, LOC100515945, LOC396795,
LOC110259752, LOC100515430, LOC100517880, LOC100154752, LOC110258501, CCR9, LOC100525562, LOC100515742, LOC110258905, LOC100523306, LOC396787, TBXA2R, LOC100518957, A0A287AU39, F1S7M7, OR2AT4, A0A8W4FGL9, LOC100624632, A0A8W4F9H9, LOC100152495, A0A286ZTH2, LOC100154323, A0A8W4FG07, HRH3, LOC100522850,
S1PR3, LOC110260595, NMUR1, LOC100155559, A0A8W4FPG3, CXCR6, LOC100518320, F1SP63, LOC100156335, TAS2R60, LOC100154552, A0A8W4FMT8, LOC110258512, LOC100627493, ADRA1B, A0A8D0Y6C8, A0A4X1TXT8, LOC100627665, OR52H1, A0A5G2R4Y4, LOC110259704, LOC100518616, LOC100738896, OPRD1, LOC110259600,
TM2D1, A0A8W4FGV7, LOC110258723, LOC100156904, TAS2R3, OR4D10, LOC100521356, F1SFA0, A0A287AGJ8, A0A8W4FMS1, OR10Q1, A0A5G2R0B8, A0A8D0XHF5, A0A8W4FA40, LOC110258866, LOC100514909, OR2C3, A0A8D0QWI4, A0A286ZZH3, ADGRF3, A0A8W4F8P9, LOC100153340, A0A8W4FMS2, KCTD8, A0A8W4FNL0,
A0A5G2RIH3, F1SUP4, DRD4, UBA6, A0A8W4F8B1, LOC100157704, TMEM116, LOC100626877, LOC110257108, A0A287ABP2, LPAR1, A0A287A7I6, OR2B11, LOC100517934, A0A8W4F8F2, F1S9B4, ADGRA3, NPFFR2, LOC100522729, A0A287B3B9, P2RY1, A0A5G2QX37, OR9A2, PTGFR, LOC102161660,
A0A5G2QUY4, PTH2R, LOC100620090, LOC100524576, A0A5G2RC32, LOC110258989, LOC100516933, TACR3, A0A8W4F742, A0A8W4FKJ2, F1RIH4, LOC100153360, LOC100511466, LOC110259632, LOC100157512, LOC106505821, LOC100523800, OR10P1, LOC110258285, LOC100511490, PTGDR2, A0A5G2QVF6, CCR6, A0A8W4FIP5, LOC110259191,
LOC100525599, GPR62, A0A8W4F8W6, A0A287ANZ0, F1RIM6, LOC110259162, GPR132, LOC100152708, LOC110259085, SSTR2, CMKLR2, A0A8W4F7E2, OR1I1, LOC100514628, A0A287B3R1, LOC110258546, OLF42-2, LOC100158192, LOC100521247, LOC110259115, LOC100157808, A0A287A1X9, LOC100523238, LOC100524665, LOC110258963,
A0A287BCB6, GPR19, LOC100738522, LOC100519587, LOC110258115, LOC100737602, OR2B6, A0A286ZYV8, A0A8W4FAP1, LOC110258605, LOC110258953, LOC110258939, LOC100518052, LOC100739286, A0A8W4F931, LOC110260575, LOC100523167, A0A8W4FB31, GPR158, LOC100623839, LOC100524140, LOC100738097, LOC110258322, A0A287BQP6, LOC110258173,
A0A287B649, GPR26, A0A8W4FDL6, LOC100155823, ADGRG6, LOC100523660, LOC100521182, A0A287BEC4, LOC110258934, GNAI1, LOC110258293, HRH4, A0A287BLA8, F1RIL0, A0A286ZYL6, A0A4X1TIL9, MC2R, LOC100521207, LOC110258726, LOC100737033, LOC100124654, OR52W1, PIK3CG, LOC100155678, I3L9Z9,
LOC100519839, A0A8W4FIQ4, LOC110258623, LOC110259650, LOC100511653, LOC100152147, LOC110258402, OR52B2, A0A287BJW6, A0A5G2QW27, LOC100153240, GPRC5D, LOC100625111, LOC100516851, A0A8W4FB77, LOC110258626, CHRM4, A0A8W4FQE1, HTR6, S1PR5, LOC100622639, LOC110258886, LOC100623905, OR11L1, LOC100737882,
LOC100523780, LOC100737876, LOC110258777, LTB4R, OR6K3, OR10AC1, A0A287A6Z3, FFAR4, F1RXJ8, LOC110258217, LOC110259193, GPR82, LOC100156304, A0A287BTB6, OR5AU1, OR10AD1, A0A5G2QSX0, LOC100620542, PTGER3, LOC110258257, OR51T1, TAS2R1, ADGRD1, RGS17, A0A287BKH3,
LOC100512836, DRD2, LOC100517216, F1RIK6, F1RQ95, F1S7F8, A0A287B8U1, F1RJ97, LOC110259601, LOC100515618, A0A286ZMI8, A0A287ALA6, F1RJA0, LOC110258552, OR2T1, A0A287BR92, RXFP1, LOC100512207, DGKQ, LOC100621756, LOC110258289, ADRB2, A0A5G2QQ87, A0A287A9E1, CCR7,
LOC100513011, TAS1R2, LOC110258482, LOC100737941, LOC110259628, A0A287AZC3, LOC100516778, A0A5G2QA55, CNR2, LOC106507312, LOC100513333, A0A287AQI7, LOC100624085, LOC110258933, RAPGEF4, A0A286ZPW2, LOC100516720, OR11H4, A0A5G2QVJ3, A0A287BK27, LOC100153468, OR6C2, LOC100521607, LOC110260674, A0A5G2Q838,
A0A8W4FEC6, APOC3, ADGRA2, I3L7D7, CNR1, GPR156, F1S7L2, LOC100155519, LOC100157384, A0A287AHE2, LOC100154042, A0A5G2QIP1, LOC100152520, OPRK1, PTGDR, LOC110258387, F1S9M3, LOC110258057, LOC110258424, LOC110258380, LOC100155931, A0A5G2QV06, LOC110259694, LOC100518591, LOC110258612,
LOC100624207, LOC100513603, LOC100157547, LOC100625789, A0A8W4FB36, PTGER4, LOC110258148, A0A8W4FQB9, A0A5G2RF06, LOC100512888, SSTR3, LOC100519707, LOC110259076, LOC100738790, OR52R1, GPR139, LOC110258988, LOC110259750, SCN11A, GRM6, LOC110259077, LOC100736743, A0A8W4FIT1, LOC110258434, LOC100739368,
OPRM1, LOC110255232, LOC110258855, LOC110258220, LOC106505477, ABCA1, OR4K13, A0A287BL86, OR10A4, LOC100519633, F1S1Q4, A0A287B143, F1RV02, A0A8W4FPL1, OR10D1S, CXCR4, LOC100623415, LOC110259738, A0A287BFN8, A0A8W4F6S5, F1RNH5, GNA12, A0A8D0T876, OR4D11, LOC110258128,
LOC110256089, LOC100523232, LTB4R2, A0A287AGM4, A0A8W4FMI8, LOC110259020, A0A8W4F7U6, UTS2R, A0A8W4FHS5, A0A8W4FKQ7, A0A287A3E5, OR2T27, A0A8W4FGW6, A0A287ATT4, LOC110258718, TMEM145, LOC100739816, F1S7L5, OR14K1, LOC110259072, LOC110259755, A0A5G2QC04, LOC100624524, LOC102166430, OR6T1,
A0A287AGY4, LOC110255256, LOC100523171, LOC106507486, LOC110259118, A0A5G2R4T5, A0A287ANY8, GPR12, A0A287AX08, LGR6, OR6J1, LOC100155936, LOC110259087, ADGRL4, OR1B1, LOC100516985, LOC110257997, LOC110259039, A0A8W4F6K1, LOC110258401, LOC100520168, OR6N2, GPR84, LOC110260576, A0A8W4F957,
OR6V1, OR6M1, LOC100523049, RAPGEF2, A0A8W4FFN9, NMUR2, A0A5G2QG53, A0A8W4FE16, LOC110255353, SSTR1, ADRA2B, LOC110260679, LOC110259901, LOC100524875, F1RLX5, LOC110259754, LOC100514947, GNA14, A0A287ASD2, LOC100516336, A0A287ASE7, A0A287AT53, GRM8, LOC100156995, A0A8W4FHH0,
LOC100514828, LOC110258563, TAS2R7, LOC100522977, A0A287A0L4, A0A8W4FPG6, LOC110258622, NPFFR1, LOC110259715, A0A287BGE2, GPR4, OR10R2, LOC110259009, A0A287ARS8, A0A8W4FHM4, LOC396788, LOC100624006, F1SA32, A0A8W4F954, PTH1R, LOC100518829, LOC110258903, LOC110258521, LOC100522263, LOC100515886,
LOC100154852, LOC100522351, LOC110258642, APOE, LOC110260847, LOC106510297, A0A287AC31, CCR8, LOC110259584, ADGRG1, A0A8W4FFJ5, C5AR2, TAS1R1, A0A287AAZ4, HCRTR2, LOC100620469, A0A5G2QIQ2, LOC110258059, LOC100523420, LOC110258127, LOC100622479, NPY4R, LOC100520124, LOC110258255, LOC100516426,
LOC110259080, A0A287BEU0, LOC100513710, LOC110259070, LOC100154782, LOC100623928, GPR101, GABBR2

Genes annotated directly: involved in, IEA; IBA (226):
GPR135, LOC106509347, LOC100737061, A0A8W4FBJ0, LOC110259732, GNGT1, LOC100152197, ADGRD2, TAAR2, GNG14, OR5B21, APLNR, LOC110258747, GNRHR, RGR, LOC100739746, P2RY13, LPAR4, GPR174, OR9G4, A0A8W4FME1, LOC106504912, A0A8W4FKF5, F2RL1, P2RY11,
GPR151, LOC100518535, GPR75, ARHGEF12, LOC110259717, MTNR1B, OR8K1, A0A8W4FCC5, OR5D14, CCKBR, ADGRE3, A0A8W4F7Y5, GNRHR2, GNG3, ADGRE1, LOC100522603, GPR34, FFAR1, LOC100520398, P2RY12, A0A286ZPL9, PROKR1, GPR20, CYSLTR1, A0A287AH17,
LPAR6, A0A287AKS0, OR8D1, F1SG22, LOC100514032, LOC110258263, MRGPRF, OR8D4, NMBR, LOC110259554, BDKRB2, OPN5, A0A5G2QJM8, PROKR2, P2RY2, A0A8W4FBT9, GPR17, ADGRL1, GPR87, AVPR2, LOC110258895, OR5AP2, SUCNR1, A0A5G2QJW0, A0A5G2QHJ2,
PTAFR, LOC100519942, OR8D2, LOC100519759, GPR183, A0A8W4FNU2, OR9Q2, LOC110259331, OR8B4, LOC100514671, LOC100622779, LOC110258894, A0A8W4FAX9, LOC100516990, GPR55, ADGRB3, A0A287BHN8, OR9Q1, LOC100157785, A0A8W4FM26, OR8B8, GPR88, GPR22, P2RY4, LOC110258750,
LOC100519859, F1S7B5, MAS1, GNG13, P2RY14, GPR141, A0A8W4FGP1, LOC110259549, LOC110255849, A0A5G2RCQ8, LOC100513516, LOC100524268, OR8K5, LOC100621431, OR9I1, GPR142, LOC100516283, F1S9N1, LOC100153216, LOC100516957, A0A5G2QWZ0, LOC102157846, LOC110258278, LOC110259573, A0A286ZZS9,
LOC100738443, LOC100513843, GPR18, TAAR9, CYSLTR2, OPN1SW, LOC100525554, A0A4X1WB87, AGTR2, QRFPR, LOC110258770, BDKRB1, GPR150, LOC100620388, GNG11, A0A8W4FMJ4, LOC100620101, ADGRG5, LOC100522787, LOC100625852, P2RY8, LOC110259258, OR5B3, A0A8W4F9K3, LOC110259268,
GNG7, MLNR, ADGRE5, OR8B12, GPR35, A0A4X1SGZ6, LOC100156866, LOC100519506, AVPR1B, LOC106509346, ARHGEF11, LOC100523913, LOC100625375, TAAR3, GPR63, GPR45, LOC110259550, GPR52, GPR141B, GPR50, HCAR2, LOC110255211, GPR152, LOC100518417, LOC100154422,
A0A5G2Q9W0, LOC106504908, LOC100516420, LOC100519244, LOC106504186, GPR31, A0A287AXC2, ADGRB1, LOC100516454, RGS11, A0A287AG14, GNG8, A0A287BA42, A0A287ASN7, P2RY10, LOC100628183, GNG10, A0A8W4FP53, A0A8W4FDI0, AVPR1A, A0A5G2QGW9, LOC106509349, F1S803, RRH, GPR171,
A0A8W4FM54, A0A8W4FD21, LOC100525476, ACKR5, A0A8W4FL72, GPR15, ADORA1, A0A8W4FRF6, LOC100739499, ADGRL2, F1S3Q1, ADGRG3, A0A5G2QEB6, F2RL3, OR5D18, GNG4, OXTR, ADGRG2, LOC110259553, BRS3, LOC110258748, CCKAR, LOC100511620, ADGRG7, A0A5G2QS38,
GNG5

Genes annotated directly: involved in, IBA; IEA (6):
NPB, NPW, PLCB3, PLCE1, RIC8A, RIC8B

Genes annotated directly: involved in, IEA; ISS (4):
FSHR F2R CMKLR1 CASR

Genes annotated directly: involved in, IBA (19):
DEPTOR, GAST, GNB1, GNB2, GNB3, GNB4, GPHB5, GRK2, GRK3, PLCB2, PREX1, PREX2, PRLH, RAMP2, RAMP3, RGS7BP, RGS9BP, TAFA5, TSHB

Further genes annotated to more specific terms (159):
VPS54, NPY, ADM5, DGKA, RGS10, TAC3, ADCY3, PSAP, ADCY6, GRID1, ADCY1, APLN, GIP, ITPR3, AGTRAP, WBP1L, ADM2, PYY, LMBRD2, PALM, ADCY8, TRPM1, WNT5A, SRC, GPR149,
HOMER3, EDN2, WNK1, SCT, NMB, MPL, SPHK1, LOC100520680, PRKACB, SMO, PTH2, STAT5A, SLC1A1, AKAP5, PLCH2, CCL8, LOC396563, DGKK, PPY, PRKD1, PRKAR2A, FOXC1, TFF2, DGKE, GLRA2,
TGM2, GLRA1, RAP1A, TRH, PTK2B, CCL4, GRK5, ADM, RELA, GCG, CCL3L1, ADCY5, PRKACA, CXCL11, BCAR3, ADCY7, CRSP-2, INSL3, EZR, NPS, PRKD2, CAMK2A, DGKD, SCG5, GRP,
ESR1, SST, KCNQ1, NPFF, RAMP1, CCL26, PENK, NPPA, CCL19, LHB, ACE, GPHA2, PLA2G2A, ALOX15B, PDE6C, UCN2, ENTREP1, IAPP, UCN, DGKG, PNOC, JAK2, ADCY4, GRIK3, CCL2,
CCL11, RASGRP4, CCL14, PDYN, SH2B3, ANXA1, SPHK2, AKAP12, PRKCG, CCK, ADCY9, XCL1, PIK3CB, HOMER1, CXCL12, PRKAR1A, ACKR1, PRKAR1B, NPVF, IQGAP2, APELA, ADCYAP1, ITPR1, HCRT, PRKAR2B,
FBN1, CALCA, LOC106504268, ZDHHC21, HOMER2, NTS, CRSP3, THPO, ORAI1, PLCD1, DGKZ, AGRP, DGKH, QRFP, CCL22, VEGFA, DGKI, CRH, ARRB2, TAC1, PRKD3, CDC42, F1S983, GAL, CCL16,
FYN, VIP, CORT, NPPB, A0A287ANG8, PLEK, PSAPL1, SPNS2, DGKB
